CNS inflammation
Mus musculus, Mouse Genome Informatics, Mammalian Phenotype annotations of single-gene genotypes

local accumulation of fluid, plasma proteins, and leukocytes in the brain and/or spinal cord

Identifier: MP:0006082
Synonyms: encephalomyelitis
Parent terms: is a increased inflammatory response; is a abnormal nervous system physiology
Child terms with annotated genes: brain inflammation (27); spinal cord inflammation (2); meningitis (3)

Genes whose perturbation gives this phenotype (19):
- Fasl (Fas ligand): Fasl<gld>/Fasl<gld> PMID:9736651
- Ptprc (protein tyrosine phosphatase receptor type C): Ptprc<m1Smv>/Ptprc<m1Smv> PMID:24068938
- Psap (prosaposin): Psap<tm2Suz>/Psap<tm2Suz> PMID:11371512; Psap<tm2Ggb>/Psap<tm2Ggb> PMID:18480170
- Tnfaip3 (tumor necrosis factor, alpha-induced protein 3): Tnfaip3<m1Apb>/Tnfaip3<m1Apb> PMID:35464428
- Il4 (interleukin 4): Il4<tm1Nnt>/Il4<tm1Nnt> PMID:17913905
- Ifnb1 (interferon beta 1, fibroblast): Ifnb1<tm1Tl>/Ifnb1<tm1Tl> PMID:12707359
- Mavs (mitochondrial antiviral signaling protein): Mavs<tm1Aki>/Mavs<tm1Aki> PMID:20140199
- Fas (Fas cell surface death receptor): Fas<lpr>/Fas<lpr> PMID:8496852; Fas<lpr>/Fas<lpr> PMID:9736651
- Galc (galactosylceramidase): Galc<twi>/Galc<twi> PMID:11371512
- Als2 (alsin Rho guanine nucleotide exchange factor): Als2<tm1Jei>/Als2<tm1Jei> PMID:16321985
- Prf1 (perforin 1 (pore forming protein)): Prf1<tm1Sdz>/Prf1<tm1Sdz> PMID:9736651
- Sumf1 (sulfatase modifying factor 1): Sumf1<Gt(RST760)Byg>/Sumf1<Gt(RST760)Byg> PMID:17360554
- Mfsd8 (major facilitator superfamily domain containing 8): Mfsd8<tm1a(EUCOMM)Hmgu>/Mfsd8<tm1a(EUCOMM)Hmgu> PMID:24423645
- Tbx21 (T-box 21): Tbx21<tm1Glm>/Tbx21<tm1Glm> PMID:16827899
- Hexb (hexosaminidase B): Hexb<tm1Rlp>/Hexb<tm1Rlp> PMID:15155903
- Cxcl10 (C-X-C motif chemokine ligand 10): Cxcl10<tm1Adl>/Cxcl10<tm1Adl> PMID:14688366
- Aire (autoimmune regulator): Aire<tm1Mand>/Aire<+> PMID:18414681
- Hivep2 (human immunodeficiency virus type I enhancer binding protein 2): Hivep2<tm1Sis>/Hivep2<tm1Sis> PMID:23389689
- Rnf128 (ring finger protein 128): Rnf128<tm1Cdon>/Rnf128<tm1Cdon> PMID:20493730

Further genes annotated to more specific terms (28):
Sh3bp2, Mgat5b, Slc33a1, Mmp2, Bcas1, Lgals3, Sytl1, Cd4, Ppt1, Fxn, Il6, Nlrp1a, Flvcr2, Lancl1, Cd28, Ebi3, Nlrp3, Tgfb1, Galt, Gnptab, Ifit1, Malat1, C3, Acbd5, H2-D1,
Cx3cr1, C9orf72, Ptgdr
